# transferase activity, transferring hexosyl groups (GO:0016758)

Organism: Danio rerio
Source: FishEnrichr library GO Molecular Function 2018
Set type: genes annotated to a Gene Ontology molecular function

Genes (67):
alg1, alg12, alg3, alg6, alg8, alg9, b3galnt2, b3galt10.1, b3galt11, b3galt1a, b3galt1b, b3galt2, b3galt4, b3galt6, b3glcta, b3glctb, b3gnt2a, b3gnt2b, b3gnt2l, b3gnt3.4, b3gnt5a, b3gnt5b, b3gnt7, b3gnt7l, b3gnt9,
b4galt1, b4gat1, dpy19l1l, dpy19l3, gbe1a, gbe1b, gmds, has1, has2, has3, large1, large2, lfng, LOC100333524, LOC100537407, mfng, mgat1a, mgat1b, pigb, pigv, poglut1, poglut2, poglut3, pomgnt2, rfng,
si:ch73-195i19, si:dkey-160o24, si:dkey-175m17, ugt1a1, ugt1a4, ugt1a7, ugt1ab, ugt1b1, ugt1b2, ugt1b7, ugt2b3, ugt2b6, ugt5a4, ugt5a5, ugt5b2, ugt5c3, ugt5e1
